SSX3 (Homo sapiens): relations recorded in curated interaction databases

SSX3 interacts with AGTRAP (IntAct/BioGRID) [PMID 25416956]; AKAP3 (HPRD) [PMID 12007189]; AKAP9 (IntAct/BioGRID) [PMID 32296183]; ARHGEF12 (BioGRID) [PMID 33961781]; C10orf88 (BioGRID) [PMID 33961781]; CBY2 (IntAct/BioGRID) [PMID 32296183]; CDR2 (IntAct/BioGRID) [PMID 28514442, 33961781]; CEP63 (IntAct/BioGRID) [PMID 25416956, 31515488]; CEP70 (IntAct/BioGRID) [PMID 25416956]; CMTM4 (IntAct/BioGRID) [PMID 32296183]; CMTM5 (IntAct/BioGRID) [PMID 25416956, 32296183]; DDIT3 (IntAct/BioGRID) [PMID 20211142]; EP400 (IntAct/BioGRID) [PMID 28514442, 33961781]; FYN (BioGRID) [PMID 33961781]; KRT27 (IntAct/BioGRID) [PMID 32296183]; KTN1 (IntAct/BioGRID) [PMID 28514442]; MED4 (IntAct/BioGRID) [PMID 25416956, 32296183]; MEOX2 (IntAct/BioGRID) [PMID 25416956]; MIPOL1 (IntAct/BioGRID) [PMID 25416956, 31515488, 32296183]; NCS1 (BioGRID) [PMID 33961781]; PCBD2 (IntAct/BioGRID) [PMID 20211142]; PEX5 (BioGRID) [PMID 33961781]; PHKA1 (BioGRID) [PMID 33961781]; PIH1D2 (IntAct/BioGRID) [PMID 32296183]; RABGEF1 (IntAct/BioGRID) [PMID 32296183].
SSX3 interacts with RHOJ (IntAct/BioGRID) [PMID 25416956]; SSX2 (IntAct/BioGRID) [PMID 26186194, 28514442, 33961781]; SSX2B (IntAct/BioGRID) [PMID 26186194, 28514442, 33961781]; SSX2IP (IntAct/BioGRID) [PMID 25416956]; SSX7 (IntAct/BioGRID) [PMID 28514442, 33961781]; SYS1 (BioGRID) [PMID 33961781]; ZBTB25 (IntAct/BioGRID) [PMID 20211142]; ZBTB3 (IntAct/BioGRID) [PMID 20211142]; ZNF496 (IntAct/BioGRID) [PMID 20211142]; ZNG1A (IntAct/BioGRID) [PMID 32296183]; ZSCAN1 (IntAct/BioGRID) [PMID 20211142].